nonane
Homo sapiens, Harmonizome dataset CTD Gene-Chemical Interactions

A straight chain alkane composed of 9 carbon atoms. (Chemical Entities of Biological Interest Ontology, CHEBI_32892)

Link: http://ctdbase.org/detail.go?type=chem&acc=C017573
Set type: chemical
Association: gene-chemical associations by manual literature curation
Measurement: association by literature curation

Genes (10):
CCL2, CXCL8, IL1A, IL6, NFKBIA, PGR, POMC, RELA, TAC1, TNF
